Relations of Homo sapiens FAAP100 in MSigDB transcription factor motif sets, through Pathway Commons

FAAP100 has its expression controlled by AR; ELF2; REPIN1; RUNX1; TCF12; TCF3; VDR.